Organism: Drosophila melanogaster
Source: FlyEnrichr library GO Biological Process GeneRIF Predicted zscore
Set type: genes predicted for the term from their co-expression with genes already linked to it

Genes (60):
lolal, Doc1, mof, spo, M1BP, HDAC1, wls, trn, sala, Cep135, ptc, Acn, Nrt, gammaTub23C, Atac2, Traf4, Hel25E, exd, pnut, MRG15, Cdc6, Utx, Bub3, pod1, neur,
borr, tgo, Cbp80, alpha-Cat, atms, CtBP, dan, Su(H), kuk, Septin5, Dcp-1, Doc3, egg, shg, ci, pzg, Ras85D, glo, gro, Dref, smo, HnRNP-K, Inx3, nkd, hay,
Su(var)3-9, Chro, Cdk8, Doc2, hpo, Pc, Grip75, Lac, MED24, danr

Set: ventral furrow formation (GO:0007370)
